WRKY43 binding targets
Arabidopsis thaliana, Plant Cistrome DAP-seq (O'Malley et al. 2016)

Family: WRKY
Product: WRKY DNA-binding protein 43
GEO sample: GSM1925715
Assay: DAP-seq on PCR-amplified, unmethylated leaf genomic DNA
Peaks: 1421
Target rule: peak summit from 1,000 bp upstream to 200 bp downstream of the gene start

Genes with a peak near their start (584):
2A6, ABCB11, ABCB17, ABCI12, ACA1, ACD6, ACLA-1, AGC2-1, AGL66, AGP11, AGP6, AHP5, ALPHA DOX2, ALPHA-VPE, APL1, ASB1, AT1G02360, AT1G03370, AT1G05450, AT1G05575, AT1G05700, AT1G06135, AT1G06330, AT1G06923, AT1G07160,
AT1G07170, AT1G07175, AT1G07473, AT1G07476, AT1G07485, AT1G09195, AT1G09410, AT1G10180, AT1G10900, AT1G11925, AT1G12760, AT1G13000, AT1G13010, AT1G13480, AT1G13485, AT1G13550, AT1G13680, AT1G15530, AT1G15540, AT1G15890, AT1G16100, AT1G16670, AT1G16930, AT1G17010, AT1G17640,
AT1G17850, AT1G17860, AT1G18382, AT1G19240, AT1G19380, AT1G22040, AT1G23510, AT1G23710, AT1G23830, AT1G23840, AT1G26380, AT1G26930, AT1G27180, AT1G27695, AT1G28250, AT1G28840, AT1G28930, AT1G28940, AT1G28950, AT1G30720, AT1G30780, AT1G31220, AT1G33610, AT1G34320, AT1G36970,
AT1G43680, AT1G44020, AT1G45229, AT1G47400, AT1G48070, AT1G48080, AT1G48640, AT1G49032, AT1G49800, AT1G50180, AT1G51370, AT1G51790, AT1G51805, AT1G51850, AT1G51860, AT1G52200, AT1G53163, AT1G53350, AT1G53633, AT1G53635, AT1G54355, AT1G54445, AT1G54700, AT1G55700, AT1G56460,
AT1G59570, AT1G59910, AT1G60420, AT1G60783, AT1G60830, AT1G61400, AT1G63740, AT1G65481, AT1G65483, AT1G65486, AT1G66780, AT1G67620, AT1G67635, AT1G67930, AT1G69660, AT1G69980, AT1G70420, AT1G70810, AT1G72060, AT1G72290, AT1G72860, AT1G72870, AT1G73875, AT1G74610, AT1G74620,
AT1G74750, AT1G75710, AT1G76070, AT1G76780, AT1G77290, AT1G78190, AT1G79130, AT2G01010, AT2G01020, AT2G01021, AT2G01023, AT2G01790, AT2G06025, AT2G07180, AT2G08986, AT2G14635, AT2G14878, AT2G15555, AT2G15780, AT2G15830, AT2G16530, AT2G16586, AT2G17760, AT2G23321, AT2G23450,
AT2G23520, AT2G24130, AT2G27320, AT2G27590, AT2G27660, AT2G29065, AT2G29790, AT2G29995, AT2G31800, AT2G31810, AT2G31990, AT2G32090, AT2G33780, AT2G33847, AT2G33970, AT2G34330, AT2G34930, AT2G35250, AT2G35260, AT2G35910, AT2G36440, AT2G38870, AT2G39040, AT2G39415, AT2G39420,
AT2G39980, AT2G40113, AT2G40995, AT2G41550, AT2G41750, AT2G41810, AT2G42060, AT2G43620, AT2G43630, AT2G43690, AT2G43890, AT2G44220, AT2G45730, AT2G46150, AT2G46915, AT3G01513, AT3G01961, AT3G02790, AT3G04721, AT3G04854, AT3G06142, AT3G08600, AT3G09030, AT3G09060, AT3G09960,
AT3G10250, AT3G11420, AT3G12040, AT3G13335, AT3G13500, AT3G13594, AT3G13800, AT3G15357, AT3G15518, AT3G16300, AT3G17140, AT3G17150, AT3G17770, AT3G17780, AT3G17850, AT3G18450, AT3G19790, AT3G19800, AT3G20160, AT3G21351, AT3G21650, AT3G22030, AT3G22060, AT3G22430, AT3G23690,
AT3G26910, AT3G27150, AT3G27416, AT3G27420, AT3G27845, AT3G27930, AT3G29785, AT3G42550, AT3G42970, AT3G45180, AT3G47110, AT3G47830, AT3G48205, AT3G48237, AT3G48240, AT3G48420, AT3G48710, AT3G49130, AT3G49370, AT3G49400, AT3G49410, AT3G51360, AT3G52520, AT3G53170, AT3G53600,
AT3G54520, AT3G55677, AT3G57480, AT3G57700, AT3G57960, AT3G58520, AT3G58600, AT3G58610, AT3G58720, AT3G59695, AT3G62080, AT3G62988, AT4G00005, AT4G00905, AT4G01960, AT4G02250, AT4G03460, AT4G08691, AT4G08850, AT4G10220, AT4G13110, AT4G13550, AT4G14385, AT4G14390, AT4G15053,
AT4G15070, AT4G15563, AT4G16141, AT4G16195, AT4G16650, AT4G17998, AT4G18000, AT4G19220, AT4G19520, AT4G20100, AT4G20770, AT4G20920, AT4G22640, AT4G22840, AT4G22850, AT4G24090, AT4G24290, AT4G25580, AT4G27657, AT4G29260, AT4G32360, AT4G34150, AT4G34180, AT4G38820, AT4G39952,
AT5G01570, AT5G01670, AT5G08450, AT5G08460, AT5G08520, AT5G09630, AT5G10340, AT5G10605, AT5G11970, AT5G12340, AT5G13890, AT5G16170, AT5G18210, AT5G18360, AT5G19230, AT5G23340, AT5G23510, AT5G24040, AT5G25050, AT5G25440, AT5G25450, AT5G28310, AT5G28320, AT5G28660, AT5G32450,
AT5G35732, AT5G36925, AT5G36930, AT5G38210, AT5G38212, AT5G38270, AT5G38990, AT5G39020, AT5G39090, AT5G39770, AT5G40590, AT5G40595, AT5G41100, AT5G41170, AT5G42420, AT5G44090, AT5G44470, AT5G44585, AT5G44910, AT5G44920, AT5G46950, AT5G47740, AT5G47980, AT5G48605, AT5G49555,
AT5G51180, AT5G51590, AT5G51730, AT5G51800, AT5G53030, AT5G55100, AT5G55131, AT5G55132, AT5G55350, AT5G55600, AT5G55610, AT5G57230, AT5G59260, AT5G59410, AT5G59990, AT5G60320, AT5G60530, AT5G61660, AT5G62420, AT5G63168, AT5G63900, AT5G64540, AT5G64541, AT5G65166, AT5G65490,
AT5G65495, AT5G67410, AT5G67411, AT5MAT, ATB' GAMMA, ATHAL3B, ATL15, ATMND1, ATSAC1B, ATSYTF, AUG1, BAP2, BIA1, BIO1, BPEp, BSL1, CAD1, CARA, CARB, CAX5, CCR1, CERK1, CHX16, CK1, CNBT1,
CNGC17, CNGC8, CNX5, CRCK3, CRK10, CRK11, CRK26, CRK31, CRK5, CRK6, CXE13, CYP705A12, CYP705A20, CYP705A22, CYP705A33, CYP705A6, CYP71B7, CYP76C7, CYP78A8, CYP81D7, CYP81D8, CYP81K1, D-CDES, DABB1, ECA2,
EER4, ELF5A-3, emb1513, emb2746, EMB2766, EMB3123, EMB3137, ENP, EP3, ERF9, ERO1, ESP, EXO70C2, FCLY, FDM1, FH8, FLS4, FQR1, GA2OX4, GAMMA-H2AX, GCS1, GH9B16, GH9B17, GLR3.3, GOS11,
GPCR, GRP19, GSA1, GSR 1, HAE, HEMA2, HLECRK, IAA14, IAA2, ILL3, iPGAM2, IRX1, IWS1, LAC10, LAC17, LBD26, LCR29, LDOX, LEA14, LECRKA4.1, LECRKA4.3, LHT7, LOG5, LOL2, LPA1,
LPPepsilon1, LSF1, LUL3, LUL4, LYK5, LYM2, MEE39, MEK1, MKK2, MKS1, MLO12, MMD1, MPK2, MRPL11, MSRB2, MTP11, MVD1, MYB41, NAC001, NAC044, NAK, NDL2, NIP3;1, NodGS, NPL41,
NPR4, NPY5, NRPB12, NSL1, NTMC2T4, OFP4, OGG1, ORP3C, OTP87, OVA5, PA200, PAP9, PAT1, PDE337, pEARLI4, PEN2, PER4, PEX11D, PGR5-LIKE A, PHS1, PLL2, POLA2, Pol{lambda}, PP2C5, PPI2,
PR4, PROPEP3, PROT2, PSAD-2, PSK6, PTR4, PUB12, RABA1b, RAP2.7, RBL6, RHS19, RIN3, RLP2, RNR1, ROPGEF1, RPL12-C, RPL23AA, RPL24A, RPM1, RRS1, RTL1, SCAR4, SCPL19, SD2-5, SDH2-3,
SDR5, SEP1, SLY2, SNAP33, SOG1, STN7, SWI3C, SYP111, TAF4B, TBL30, TCP20, THO7, TI1, TOP3A, TPP, TRX2, TT2, TTA1, UBC33, UBP11, UPS1, VCL1, VIP5, VPS26A, VSR5,
VSR6, VTC5, WAKL2, WAKL4, WAKL6, WAVH2, WRKY29, WRKY30, WRKY35
